Transcription factor: Foxo1 (forkhead box O1) (part 2 of 2)
Species: Mus musculus
Database: UniBind robust binding sites
Method: ChIP-seq peaks with a well-placed motif match, within 1000 bases of a transcription start site; from most of the collection's experiments

Genes with a site, most supported first, continued:
Serpina1e Serpina11 Serpina3k Serpina3m Gm47650 Glrx5 ENSMUSG00000113722 Atg2b Slc25a47 ENSMUSG00000113361 Mok 4921507G05Rik Gm48632 Mir3073a Mir3073b Gpr132 Gm47474 ENSMUSG00000094533 Ighv1-47 Zfp386 Ncapg2 D430020J02Rik Asb13 Net1 Akr1c14
ENSMUSG00000053499 Dip2c Ero1b Ggps1 Arid4b Stard3nl Gm42683 H2ac15 H2bc15 ENSMUSG00000105580 H3c11 H3c6 H2bc8 H2ac8 ENSMUSG00000104771 H1f4 H1f2 H1f1 ENSMUSG00000087173 BC005537 Acot13 Tdp2 Gpld1 Nqo2 Ripk1
Serpinb6a Eci2 Ppp1r3g ENSMUSG00000100760 ENSMUSG00000114247 Ranbp9 Jarid2 Mylip Gm47523 Nup153 Ninj1 Card19 Fgd3 Bicd2 Gm37872 ENSMUSG00000089341 4833439L19Rik Lman2 Grk6 Prr7 Fam193b Tmed9 Ctla2b Gm49392 Slc71a2
Zfp712 ENSMUSG00000114516 Gm28557 Zfp455 F630042J09Rik Zfp457 Zfp595 Zfp58 Zfp729b Zfp729a ENSMUSG00000114923 Srd5a1 Nsun2 Cep72 Zfp825 Gm49763 Cast ENSMUSG00000114522 Polr3g Mblac2 Rasa1 Acot12 4833422C13Rik Serinc5 Polk
Cert1 Gm48133 ENSMUSG00000114425 Gm47577 Btf3 Gm9828 Pik3r1 Dimt1 Zswim6 Smim15 Depdc1b ENSMUSG00000090358 Gm15326 Ankrd55 Gm48876 Il6st Mocs2 Pdhb Fam107a Top2b Gm48312 Ube2e1 Gng2 ENSMUSG00000114937 Ap3m1
Adk Gm32307 Dennd6a Ccdc66 Itih3 Ncoa4 Ercc6 Mapk8 Ghitm Cnih1 Gm48933 Gmfb Atg14 Naa30 Tlr11 Pnp2 Rnase4 Ang Zfp219 Gm49086 Traj38 Traj37 Traj36 Traj4 Traj3
Traj2 Haus4 Psmb5 Pabpn1 Dhrs4 Psme1 Emc9 Gmpr2 Nedd8 Rabggta Sdr39u1 Mcpt8 Gm16573 Phf11b Nup58 Spata13 Kpna3 Dleu2 ENSMUSG00000102151 Wdfy2 Mir8098 Fdft1 Kif13b Zfp395 Ephx2
Chrna2 Ptk2b Bnip3l Kctd9 Cdca2 ENSMUSG00000114446 Slc39a14 Fndc3a Lrch1 Lcp1 ENSMUSG00000089733 Tpt1 Gm4285 1700108F19Rik Rgcc Mtrf1 Kbtbd6 Elf1 Sugt1 Bora Mzt1 ENSMUSG00000115821 Tgds Stk24 Gpr18
Rimoc1 Gm2093 C6 C9 Fyb1 Rictor Lifr Nup155 Ranbp3l Nadk2 Prlr Agxt2 Amacr Tars1 Retreg1 Ropn1l Gm49208 Marchf6 ENSMUSG00000115127 Gm34529 Klf10 Atp6v1c1 Oxr1 Eif3e Eny2
Nudcd1 Eif3h Ext1 Mtbp Mrpl13 Zhx2 Derl1 Tbc1d31 Tmem65 Rnf139 Gm49356 Trib1 A1bg Gm27153 Ndrg1 ENSMUSG00000091412 ENSMUSG00000093387 Arc Gm3454 Ccdc166 Scrib Plec Mroh1 Dgat1 Tonsl
Slc33a2 C030006K11Rik Eif3d Gm36738 ENSMUSG00000097085 ENSMUSG00000084864 Pdxp Nol12 Pla2g6 Ddx17 Josd1 Gm16575 Atf4 Grap2 8430426J06Rik Tob2 Gm49476 Cyp2d10 ENSMUSG00000098722 Gm19267 ENSMUSG00000098867 ENSMUSG00000118516 Cyp2d38-ps Cyb5r3 Gm49463
ENSMUSG00000089680 Tbc1d22a Trabd 1810021B22Rik Selenoo Arsa Alg10 Mir7648 Kif21a Prickle1 Gm23129 Ano6 Slc38a1 Slc38a4 Hdac7 Asb8 Rnd1 Lmbr1l Tuba1c Gpd1 Larp4 ENSMUSG00000100084 Csrnp2 Acvr1b Tns2
Zfp740 Itgb7 Espl1 Gm49479 Sp1 Prr13 ENSMUSG00000052414 Atf7 Zfp263 Hmox2 Hapstr1 Clec16a Socs1 Litaf Snn Gspt1 Mir1945 Mrtfb Parn Mpv17l Pdxdc1 Prkdc Mcm4 Spidr Tmem191
Serpind1 Crkl AA914427 Txnrd2 Alg3 Eef1akmt4 Eef1ece2 Senp2 Ahsg Kng1 Eif4a2 Snord2 BC106179 Mir28a 4632428C04Rik Lsg1 Gm26769 Umps Gm15829 Pdia5 Hspbap1 Parp14 Eaf2 Golgb1 Gm49599
Rabl3 Gtf2e1 Ccdc191 Qtrt2 Naa50 Gtpbp8 Atg3 Slc35a5 Trat1 Cd47 Bbx Nfkbiz Nxpe3 Cep97 Rpl24 Gm28037 Trmt10c Cmss1 1700022E09Rik ENSMUSG00000116811 Hspa13 Gm49604 Gabpa Atp5pf Rwdd2b
Bach1 Scaf4 Hunk Olig1 Atp5po ENSMUSG00000087190 ENSMUSG00000097139 1810053B23Rik Dop1b Dyrk1a Erg Get1 Mx2 Prdm15 ENSMUSG00000023795 Tmem242 Zdhhc14 Synj2 Tulp4 Qki Plg Rgmb 9330136K24Rik Zfp983 ENSMUSG00000117070
Hcfc1r1 Thoc6 Srrm2 Atp6v0c Tedc2 Tsc2 Nthl1 Rps2 Snora64 Snora78 ENSMUSG00000090101 Hagh Fahd1 Igfals Telo2 Chtf18 Rpusd1 Wdr90 Mettl26 Rab40c Gm16278 Pigq Capn15 1700022N22Rik Axin1
Luc7l Gm49773 Smim29 ENSMUSG00000116884 Snrpc Fkbp5 ENSMUSG00000088022 ENSMUSG00000117084 Brpf3 Gm49864 Kctd20 ENSMUSG00000117080 Stk38 Btbd9 Gm50240 Wdr4 Gm50103 Pknox1 ENSMUSG00000093323 Gm50455 Cbs Akap8 Pglyrp2 Zfp871 ENSMUSG00000091968
Cyp4f13 Cyp4f41-ps Zfp472 Zfp101 H2-K2 Slc39a7 Rxrb Gm20427 H2-Ob Notch4 C4b Dxo Whr1 Prrc2a Gm17705 Tnf Gtf2h4 Gm20545 Adgrf1 Adgrf5 Clic5 Gm17080 Mrps18a Gtpbp2 Slc22a7
Ttbk1 Ubr2 Tfeb Mocs1 Gm20540 Rftn1 Plcl2 Zfp119b Sh3gl1 Fem1a Ptprs Dus3l C3 Nudt12 Ppp4r1 Ndc80 Mettl4-ps1 Spast Heatr5b Gpatch11 Srsf7 Ttc39d Haao ENSMUSG00000117442 ENSMUSG00000117431
Dync2li1 Gm49969 Abcg8 Abcg5 Ppm1b 1110020A21Rik Gm30117 Fbxo11 Mettl4 2700099C18Rik Gm7400 Map3k8 4833419F23Rik Gm50096 Svil Zeb1 ENSMUSG00000103138 Arhgap12 Epc1 Mir1893 Gm28529 Esco1 ENSMUSG00000117573 Osbpl1a Gm49970
Impact Ss18 Zfp24 Ino80c Tpgs2 AW554918 Sap130 Ammecr1l Proc Map3k2 Mir6361 Stard4 Fam13b Brd8 Kif20a Hspa9 Dnajc18 ENSMUSG00000118358 Eif4ebp3 3222401L13Rik Gm50122 Fgf1 Arhgap26 Lars1 Dcp2
ENSMUSG00000117780 Csnk1g3 Gm50366 Dctn4 Rps14 Mir7220 Fbxo38 Spink10 ENSMUSG00000118017 Sec11c Poli Smad4 Cxxc1 Acaa2 ENSMUSG00000088689 Gm23119 Smad7 Mbp Tshz1 Zfp407 Tesmin Gm36608 Gstp3 Cdk2ap2 Rce1
Gm21844 Rab1b Sf3b2 Gm50203 ENSMUSG00000051133 Mus81 Rnaseh2c Slc25a45 Sf1 ENSMUSG00000079467 Trmt112 Fermt3 Atl3 Slc22a26 Uqcc3 Tut1 Incenp ENSMUSG00000118100 Gm50345 4930524O05Rik A430093F15Rik Gm28935 Glyat Or5b94 Keg1
Cemip2 Gm50136 2410080I02Rik Gm9895 Mir101b Cd274 A1cf Slc16a12 Mir107 Rpp30 ENSMUSG00000087783 Tnks2 Marchf5 Cpeb3 Kif11 Cyp2c29 Cyp2c39 Cyp2c54 Cyp2c50 Cyp2c70 Pdlim1 Tm9sf3 Frat2 Pgam1 Zfyve27
R3hcc1l Cpn1 Scd1 Hif1an Sema4g Btrc ENSMUSG00000114673 Armh3 4930505N22Rik Pprc1 Cyp17a1 Gm6967 Cnnm2 Nt5c2 Taf5 Gsto1 ENSMUSG00000092966 Itprip Xpnpep1 Gm16299 Ccdc186 Vwa2 Ablim1 Trub1 Dclre1c
Cdnf Msantd7 Hspa14 ENSMUSG00000086018 Sephs1 Nudt5 Cdc123 A230108P19Rik Gm38386 Gm37851 Gm13293 Gm37975 Ankrd16 Fbh1 Mir7655 4921504E06Rik Abi1 Yme1l1 Mastl Ehmt1 Zmynd19 Gm13387 Nelfb Man1b1 Abca2
Paxx Traf2 Qsox2 Rexo4 Gm25541 Gm13421 Med27 Slc27a4 Urm1 Gle1 Tbc1d13 Gm16323 Crat Ptpa Prrc2b Slc25a25 Gm13412 Tor2a Lrsam1 Rpl12 Zbtb34 Zbtb43 Rab14 Ggta1 Rc3h2
Nr6a1 Ppp6c Arhgap15 Acvr2a Epc2 Mmadhc Gm13483 Arl6ip6 Prpf40a ENSMUSG00000087040 Cytip Baz2b ENSMUSG00000086603 Cd302 Tank Cobll1 ENSMUSG00000109667 Pdk1 Sp3 Sp3os Ift70b Ift70a1 Rbm45 Ccdc141 Cwc22
Zdhhc5 Clp1 Ddb2 Snord67 F2 Iftap Commd9 Gm13872 Gm13874 Depdc7 Bbox1 Nop10 Scg5 Gm13982 Bmf Bub1b Chp1 Exd1 Gm28042 ENSMUSG00000087458 Jmjd7 Vps39 Snap23 Ccndbp1 Serf2
B2m Sord Spata5l1 Slc27a2 Sppl2a AI847159 ENSMUSG00000103532 Slc20a1 Gm56350 Ddrgk1 Atrn ENSMUSG00000085566 Shld1 Gm38455 Crls1 Gm36967 Mkks Slx4ip Gm56450 Dtd1 Xrn2 Napb Zfp120 Psmf1 Rbck1
Trib3 Sox12 H13 Tm9sf4 Pofut1 Plagl2 Zfp341 ENSMUSG00000097602 Chmp4b Pigu Mir695 Edem2 Ergic3 6430550D23Rik Spag4 Snhg17 Srsf6 Hnf4aos Ttpal Tomm34 Sys1 Pigt Dnttip1 Wfdc3 Gm14437
Zmynd8 Ncoa3 Gm11464 Ube2v1 A530013C23Rik Mims2 ENSMUSG00000087382 Nelfcd Lsm14b Ppdpf Prpf6 Polr3k Snx16 Gm30667 Gyg1 Tbl1xr1 Gm43672 Mynn ENSMUSG00000106584 Atp11b Bltp1 Afg2a Nudt6 Gm7815 Plk4
Jade1 ENSMUSG00000103843 Gm20750 Nhlrc3 Proser1 Mbnl1 ENSMUSG00000103641 Serpini1 Pdcd10 Gm6677 Rapgef2 6430573P05Rik Tdo2 Fga Sh3d19 Sh2d2a Mrpl24 Mettl25b Isg20l2 Mef2d Mex3a Ubqln4 Lamtor2 Msto1 Fdps
ENSMUSG00000105204 Il6ra Gm42809 Hax1 Gm19710 Rab13 Rps27 Gatad2b ENSMUSG00000105350 Ints3 Snapin Chtop S100a3 Them4 Snx27 Pogz Zfp687 ENSMUSG00000085956 Psmd4 Lysmd1 Scnm1 Rprd2 Ca14 Plekho1 Otud7b
ENSMUSG00000087610 Rnf115 Polr3c Chd1l Gm43075 Sec22b Gm15999 Hmgcs2 Hsd3b8 Gm9678 Tspan2 Tspan2os Rsbn1 ENSMUSG00000084653 Ddx20 Cimap3 ENSMUSG00000106093 Dennd2d 2010016I18Rik Lrif1 Strip1 ENSMUSG00000078604 Gstm4 Gnai3 Cfap276
Elapor1 Prmt6 Amy1 Gm43542 Alg14 Gm43568 Fabp2 Larp7 Zgrf1 ENSMUSG00000104859 Lef1 Lef1os1 Slc39a8 Ppp3ca Adh5 Pdlim5 Gbp7 Gbp3 Bcl10 Srsf11 ENSMUSG00000083186 Plag1 Chchd7 Tox Gm11827
ENSMUSG00000086103 Necab1 Ccnc Mms22l Gm11920 ENSMUSG00000093947 Bach2os Mdn1 ENSMUSG00000081592 Rragd Akirin2 Dnaja1 Mir207 Smu1 Bag1 Chmp5 Kif24 Nudt2 Rpp25l Galt Vcp Stoml2 Gne ENSMUSG00000086205 Tomm5
Stra6l Hemgn Anp32b Galnt12 Nr4a3 Erp44 Invs Acnat2 Aldob Rad23b Elp1 Abitram Tmem245 Mup19 Mup-ps16 Mir455 Tnfsf8 Dmac1 Ptprd Ttc39b Snapc3 Psip1 Ifna2 Klhl9 Gm26566
ENSMUSG00000054351 Plaa Tek Mysm1 ENSMUSG00000086251 ENSMUSG00000085835 Cyp2j5 Itgb3bp Jak1 Leprot Slc35d1 Plpp3 Yipf1 Ndc1 Lrp8 Lrp8os3 Scp2 Gpx7 Btf3l4 8030443G20Rik Spata6 Ccdc163 Mmachc Ptch2 Dynlt4
Btbd19 Kif2c ENSMUSG00000095676 ENSMUSG00000094405 Eri3 Kdm4a Hyi Zfp691 Ccdc30 Foxj3 Hivep3 Ctps1 Nfyc Cap1 Mycbp Inpp5b Yrdc 1110065P20Rik Mrps15 Thrap3 Gm25323 Ago1 Zmym1 Rbbp4 Zbtb8os
Bsdc1 Tmem234 Eif3i Txlna Pef1 Snord85 Epb41 Snora73a Snhg3 Dnajc8 Ahdc1 Map3k6 Wdtc1 Nr0b2 Arid1a Hmgn2 Dhdds Maco1 Tmem50a Srrm1 Pnrc2 Eloa Zfp46 Cdc42 Usp48
Pla2g2c Ubxn10 ENSMUSG00000086960 Rcc2 Necap2 Dhrs3 Zfp933 Mfn2 Mthfr Clcn6 Tardbp Dffa Ube4b Gm16188 ENSMUSG00000084807 Gm13065 Per3 Camta1 Dnajc11 Phf13 Klhl21 Espn Acot7 Rer1 Morn1
Cdk11b Gm16023 Atad3a Atad3aos Mrpl20 Aurkaip1 Gm25982 Gm37090 Akap9 Pclo Pmpcb ENSMUSG00000106269 Gm42509 5031425E22Rik ENSMUSG00000086769 Abcb8 Cdk5 Agap3 ENSMUSG00000104190 Rheb Selenoi Cib4 Ost4 Slc5a6 Atraid
ENSMUSG00000101678 Gtf3c2 Eif2b4 Snx17 Ywhah Nsd2 Add1 Mir7036b Gm42867 Grpel1 2210406O10Rik Jakmip1 Zbtb49 Lyar Slc2a9 Gm42982 Lcorl ENSMUSG00000105459 Klf3 Klb N4bp2 Rhoh ENSMUSG00000106768 Gm43323 Limch1
Gnpda2 Nfxl1 Txk Fryl Ociad1 Ppat Paics Cenpc1 Stap1 Uba6 Ugt2b36 Sult1d1 Utp3 Gc Gm9958 Ankrd17 Alb Albfm1 Rassf6 Btc Uso1 Sdad1 Scarb2 Ccng2 Cnot6l
Enoph1 Hnrnpdl Sec31a Lin54 ENSMUSG00000088742 Arhgap24 ENSMUSG00000106586 Slc10a6 Nudt9 Gm43545 ENSMUSG00000105826 Gm32921 Gm26692 ENSMUSG00000105421 Tmem175 Gak Gm15446 Ulk1 Tfip11 Ficd Sart3 Selplg Acacb Mmab Mvk
Ankrd13a Git2 4930515G01Rik Gm57857 Rnf10 Gm13842 Suds3 ENSMUSG00000086047 Taok3 Pebp1 Drc10 Tpcn1 Aldh2 Gm42879 Anapc7 Atp2a2 Rnf34 Orai1 ENSMUSG00000106555 AI480526 Gm43409 Gm37939 Pitpnm2 Kmt5a Tmed2
Aacs Mmp17 Vkorc1l1 Castor2 Gm15627 Rcc1l B230377A18Rik Gtf2ird2 Gtf2i ENSMUSG00000072573 Hip1 Ywhag Lrwd1 Alkbh4 ENSMUSG00000106237 Mospd3 ENSMUSG00000105408 Cyp3a13 Cops6 Zfp157 Get4 Gpr146 Zfand2a Mafk ENSMUSG00000087248
ENSMUSG00000084934 Actb Pdap1 Bud31 Zkscan5 ENSMUSG00000104895 Slc7a1 Katnal1 Gm15411 ENSMUSG00000107271 Gm20488 ENSMUSG00000106692 ENSMUSG00000097321 Bet1 Asb4 Gm27018 ENSMUSG00000097669 C1galt1 Tmem106b Samtor Gm36503 Tes Tspan12 Gm30270 Fezf1
Iqub Atp6v1f Tnpo3 Ube2h 1700095J07Rik Klhdc10 Mkln1 Mkln1os Plxna4os1 Exoc4 Akr1b7 Agbl3 Cyren Gm7463 Trim24 Gm23010 Kdm7a Trbv12-1 ENSMUSG00000094557 Zfp282 Krabd3 Gm16630 Gimap8 ENSMUSG00000108117 Gimap9
Gimap3 Ccdc126 Fam221a Mir148a Gm6559 Gars1 Inmt Abcg2 Herc3 Fam13a Hpgds Gadd45a E230016M11Rik Kdm3a ENSMUSG00000108344 Gm29438 Tgoln1 ENSMUSG00000072999 Tmsb10 Mrpl19 Aup1 Htra2 Wbp1 Gm44287 Dctn1
Mthfd2 Gm43890 Mob1a Pcbp1 1600020E01Rik Gfpt1 Arhgap25 Gm44198 Chchd6 Uroc1 Gm45901 Tmem43 Chchd4 Xpc Lsm3 Gm45217 Slc6a6 Kbtbd8 ENSMUSG00000085413 Tmf1 Mitf Foxp1 Trnt1 Rpl36-ps12 Itpr1
ENSMUSG00000098674 Ogg1 Gm15492 Pparg Depp1 Bms1 Wnt5b Wnk1 Ninj2 Ccdc77 Slc6a12 Mug1 Mug7-ps Apobec1 Pex5 ENSMUSG00000107761 Chd4 ENSMUSG00000101191 Cd69 Emp1 Art4 Arhgdib Slc15a5 Cmas Gm7457
St8sia1 Fgfr1op2 Ints13 Med21 Caprin2 ENSMUSG00000085355 Etfbkmt Resf1 Nlrp12 Tfpt Prpf31 Leng1 Gm15929 Leng9 Hspbp1 Ube2s Zfp524 Fiz1 Gm44973 Gm45069 Zfp28 Zim1 Zfp551 Zscan18 ENSMUSG00000109594
Zscan22 Lig1 Zswim9 Kat6b-ps2 Selenow Napa Inafm1 Tmem160 Arhgap35 Ap2s1 Prkd2 Calm3 Ppp5c Sympk Foxa3 Polr1g Relb Gm44651 Zfp180 Zfp112 Zfp235 Zfp108 Zfp93 Zfp94 Kcnn4
Arhgef1 Zfp574 Lipe Ceacam1 B9d2 Cyp2a22 Cyp2a12 Egln2 Numbl ENSMUSG00000084974 Zfp59 Zfp850 Fbl ENSMUSG00000109015 Eid2b Zfp36 Gm44710 Samd4b Mrps12 Sars2 Sirt2 Nfkbib Hnrnpl Map4k1 Eif3k
Zfp383 Zfp568 1700020L13Rik Wdr62 Proser3 Mir9769 Psenen U2af1l4 Gm49396 Kmt2b Mir3569 Tmem147 Tmem147os Fxyd1 Hpn ENSMUSG00000093153 Uri1 Lim2 Ctu1 ENSMUSG00000108783 Syt3 Josd2 Emc10 Garin5a Vrk3
Zfp473 Fuz Scaf1 Rras Rps11 Gm45713 Flt3l Ftl1 ENSMUSG00000110350 Cyth2 Gm45444 Gtf2h1 Hps5 Ldha Tsg101 Mrgpra2b Mphosph10 Mcee 1810008I18Rik Adamts17 Lysmd4 1700112J16Rik Fam169b ENSMUSG00000086628 Gm34664
Gm44686 Gm44738 Akap13 Fanci Ticrr Gm45206 Rps17 ENSMUSG00000085080 Mesd Gm49493 Zfand6 2610206C17Rik E230029C05Rik Gm44860 Picalm 2310010J17Rik Sytl2 Tmem126b Dlg2 Pcf11 Prcp Kctd14 Emsy Gm15635 ENSMUSG00000109559
Xrra1 Spcs2 Rnf169 Pold3 Pgm2l1 Gm34821 Ppme1 C2cd3 Gm45548 Arap1 Art2b Anapc15 Lamtor1 Tomt Numa1 Xntrpc Rnf121 Xndc1 Rhog Trim68 Gm45527 Akip1 Ipo7 Ctr9 Mical2
Eef2k Polr3e Ubfd1 Ears2 Chp2 Gm44663 Gm45847 Gm45846 Lcmt1 Nsmce1 Sult1a1 Bola2 Slx1b Tbx6 Ppp4c Fimp1 Taok2 Tmem219 Sephs2 Zfp768 Srcap 1700008J07Rik Rnf40 Cfap119 Fbxl19
Gm45204 Rgs10 Tial1 Gm32816 Sec23ip Gm44672 Tacc2 Pstk Bub3 Chst15 Lhpp Fam53b Eef1akmt2 Zranb1 Uros Bccip Mgmt Inpp5a Gm16201 Fuom Or13s1-ps1 Gm45299 Rnh1 Rplp2 Cracr2b
Polr2l Tssc4 Slc67a1 Ppfia1 Fadd Tpcn2 Mcoln1 Pnpla6 Xab2 Pet100 Trappc5 Gm45231 Snapc2 Slc10a2 Gm32540 B930025P03Rik Gm45044 3930402G23Rik 9530052E02Rik ENSMUSG00000109029 ENSMUSG00000110245 Rab20 ENSMUSG00000096957 Ankrd10 Mir7238
F7 Cul4a Pcid2 Nek5 Vps36 Golga7 Gm45412 Gm30692 Tacc1 Gm39147 Thap1 Erlin2 Tti2 Snord13 Tnks ENSMUSG00000054247 Eri1 Prag1 F11 Gm30931 Cenpu Casp3 Primpol Irf2 Gm16675
Cdkn2aip Aga Hpgd Sap30 Galnt7 ENSMUSG00000110289 Clcn3 ENSMUSG00000045746 Cbr4 Sh2d4a Zfp869 Gmip Cope Ddx49 Crtc1 Uba52 Fkbp8 Ssbp4 ENSMUSG00000080058 Pde4c Pik3r2 ENSMUSG00000100691 Mast3 Dda1 Unc13a
B3gnt3 Rab8a Gm16091 Calr3 1700030K09Rik Lsm6 Gm45823 Mir8111 Il27ra Rfx1 C330011M18Rik Rnaseh2a Orc6 Gpt2 Gm45504 Rpgrip1l Fto Ces1c Ces1e Amfr Nudt21 Ogfod1 Psme3ip1 Rspry1 Cnot1
4930513N10Rik ENSMUSG00000110661 Rrad B3gnt9 Carmil2 Enkd1 4933405L10Rik Cenpt Thap11 Pskh1 Wwp2 Dhodh Cdyl2 Atmin Hsd17b2 Gse1 ENSMUSG00000097783 Slc7a5 ENSMUSG00000074052 Ca5a Gm10612 Tcf25 Taf5l Arv1 Ttc13
Coa6 Irf2bp2 Gm31718 Pard3 Gm10722 Gm11168 Gm10720 Gm10717 Mir5618 Birc3 Cfap300 Panx1 Pde4a Atg4d Yipf2 Timm29 Zfp653 Gm16845 Gm49318 Gm48478 Gm25346 Acad8 Thyn1 Snx19 ENSMUSG00000111109
Gm27201 Dcps Tbrg1 D630033O11Rik Cbl Slc37a4 Gm47230 BC049987 Ift46 Ttc36 Kmt2a ENSMUSG00000110773 Apoa5 Nnmt Pih1d2 Nkapd1 Dixdc1 Ddx10 Npat Atm Idh3a Gm47175 ENSMUSG00000111147 Smad3 Map2k1
Dpp8 Oaz2 Snx1 Myo1e Rnf111 Tmod3 Elovl5 Fbxo9 Cilk1 C920006O11Rik Slc17a5 Sh3bgrl2 Cep162 Ctsh Morf4l1 ENSMUSG00000111666 Plscr2 ENSMUSG00000110827 Xrn1 ENSMUSG00000097777 Atp1b3 ENSMUSG00000102097 Cep63 Anapc13 Srprb
Abhd14b Abhd14a Rad54l2 Mapkapk3 Nprl2 Cyb561d2 Hyal1 Ifrd2 Gm16343 Mon1a Mst1 Rnf123 Qars1 Ndufaf3 ENSMUSG00000103103 Arih2 Prkar2a Ip6k2 Gm23034 Nme6 ENSMUSG00000070282 Cdc25a Kif9 Klhl18 Fam240a
Gm10030 Mlh1 Epm2aip1 Glb1 Tmppe ENSMUSG00000111398 Gm4668 Azi2 Gm33460 ENSMUSG00000088713 Oxsr1 ENSMUSG00000110730 Sec22c Gask1a Ppp2r3d Ccdc22 Gm36995 Ebp 1810030O07Rik 5730405O15Rik Usp9x Kdm6a Dock11 Upf3b Bcorl1
Zfp280c Enox2 Fgf13 F9 Bcap31 Abcd1 Hcfc1 Rpl10 Tafazzin Dnase1l1 Ikbkg Fam3a Prkx Prrg1 Gk Klhl15 Amer1 Zc4h2 Ogt Jpx Pbdc1 Chm Cldn34c1 Cstf2 Tbc1d8b
A230072E10Rik Rps6ka3 Adgrg2 Txlng Ctps2 Piga Gm15261
